Disease: severe combined immunodeficiency due to CD70 deficiency
Species: Homo sapiens
Database: GenCC gene-disease validity submissions
Identifier: MONDO:0034054

Genes (1):
- CD70 (CD70 molecule): moderate (autosomal recessive, Ambry Genetics); definitive (autosomal recessive, ClinGen) PMID:15557144 PMID:23269247; strong (autosomal recessive, Labcorp Genetics (formerly Invitae)) PMID:28011863 PMID:28011864; supportive (autosomal recessive, Orphanet) PMID:28011863 PMID:28011864
